Organism: Homo sapiens
Source: ChEA3 tissue library, adipose
Content: genes co-expressed with the factor in samples of this tissue

Co-expressed genes (300):
LRRC45, ZNF282, KEAP1, SCYL1, CIAO3, TMEM161A, CORO1B, ZBTB17, RHBDD3, EVI5L, TAB1, FZR1, SGTA, PACSIN3, POLRMT, NTHL1, KRABD3, DDX54, RNF40, NELFB, DEAF1, SCAP, ASL, AP2A1, GMEB2,
CTB-50L17.10, TRMT2A, TOM1, CCDC22, NECAB3, TSEN34, FAAP100, PGLS, PPP2R1A, HSPBP1, TBL3, TARBP2, PPP1R3F, ANKRD13B, PUSL1, TEX264, ESS2, RABEP2, COPE, KLHL17, KATNB1, GALK1, TRAF7, DGCR2, SGSM3,
ZNRD2, FBF1, CSNK1G2, ZNF74, TMEM129, GPS1, DUS3L, INTS11, IL17RC, PFKL, FUZ, DAPK3, GMPPA, CCDC102A, RABL6, CAPN10, TMED1, CEP131, MAN1B1, ZNF837, SBF1, RPUSD1, NOC4L, PANK4, NDOR1,
JMJD4, OGFR, RUSF1, TIGD5, E4F1, SIRT6, GTF2F1, LRWD1, ST6GALNAC4, HAGHL, RAB40C, MAPK12, PEX11G, RTKN, HPS6, AXIN1, ARMC6, YIPF2, STK11, HMG20B, MLST8, TMEM115, FARSA, MED24, PTDSS2,
ENTPD6, RHBDL1, GLIS1, FCSK, VPS37D, LONP1, TOR2A, PPP1R37, ADCK5, SCRIB, AJM1, SLC22A17, MAP2K2, FAM53A, ZBTB47, ATP13A1, JOSD2, MPG, ENDOV, DVL2, CCDC78, GSTP1, STRN4, INPPL1, LRSAM1,
ECSIT, THOP1, UBXN6, ZNF775, ZNF408, ABHD8, BSG, UBE2J2, MON1A, ADAMTS13, SELENOO, TMEM223, GPSM1, PPAN, CPTP, ROGDI, TPRA1, BORCS6, RFXANK, FASTK, TRIM28, GCAT, LRRC41, CAVIN3, TAF6L,
RBM10, PRMT1, IRF2BP1, RNF215, TBC1D10A, DVL1, SH3GL1, ATAD3A, LLGL1, ALG12, WDR83, ZNF579, PIAS4, HEXIM2, SLC26A6, PPP1R26, TWF2, DNAJC5, SCAMP3, SLC66A1, ATP5MF-PTCD1, B3GALT6, ABHD16B, B3GAT3, BCAT2,
APBA3, HYAL3, DDX49, NCLN, MGAT4B, PGAP6, SH3BP5L, NCAPH2, PCSK4, PTOV1, ZNF581, YJU2, ANKRD24, DMPK, ZNHIT2, MBD3, RABAC1, ATRIP, MIB2, EXOSC5, SPHK2, LEMD2, STK32C, CUL7, TSSC4,
ARHGEF18, PUF60, ATP13A2, NFKBIL1, MAP3K10, LMF2, ZBTB22, LRRC47, ZFPL1, C8orf82, FBXW9, WDR25, HCFC1R1, SARS2, PEX6, CACNB3, LSM14B, SEPTIN9, TMEM250, FKRP, TEKTIP1, DYRK1B, SEPTIN5, TSC22D4, GJD3,
ZNF787, DHX30, PIGQ, YIF1A, TIMM13, ZFPM1, TM9SF4, ACOX3, ZNF707, TRMT61A, DHX37, VPS18, UQCRC1, GLTPD2, FBXL8, LRFN4, CASTOR1, GTF3C1, ARFRP1, LRPAP1, SLC75A1, ZNF764, TIMM44, HACL2, PLCD1,
SUGP1, AP1S1, COMMD5, FBXL15, NSMF, TCF3, ENTR1, DDA1, ZNF524, PPP6R1, PRXL2B, MUL1, TTLL12, CCDC71, BLOC1S4, TXNRD2, ABCB8, MRPL4, B9D1, ZDHHC1, STK11IP, CACTIN, MXD4, IMPDH1, MOGS,
PRR22, ZNF771, SNAP47, SNPH, ALDH16A1, KIAA2013, ST3GAL4, RHOT2, RBCK1, SDHAF1, MMS19, UBTD1, YIF1B, SPSB2, TMEM147, ELAC2, CHMP1A, SLC38A10, CBX8, PES1, BTBD2, DNAJA3, RNH1, EPN1, AP5Z1

Transcription factor: ZNF446 (zinc finger protein 446)
